Organism: Mus musculus
Source: Enrichr library JASPAR PWM Mouse 2025
Set type: genes with a predicted binding motif of a transcription factor near the promoter
Resource: https://jaspar.elixir.no/

Genes (2500):
P3h1, Acacb, Ttc17, Ctnnd2, Rab27b, Fbxo38, Aldoc, Ska3, Pak4, Fbxo47, Akr1b10, Dner, Bcl11b, Neu2, OR7E24, Gpr119, Aspm, Areg, Tfpt, Egfl6, Nts, Mbtps1, Ccdc8, SERF1A, Tmem258,
Rbm12b1, Rps2, Alyref, Ncapd2, Hoxb3, Trpv2, Or6c76, Rassf8, Mycbp2, OR5P2, Tyrobp, Unc5d, Obp2b, Pgbd1, Plin4, Exosc2, Smim3, Lgals1, Rfc2, Bop1, Cimip4, Crx, Adh7, CKMT1B, Fyb2,
Mansc4, Or52p1, Septin14, Rpp40, Synpo2l, Ppp1r3c, Arpc3, Metap2, Tsc22d4, Iqcf6, CLCA4, Aoah, F12, Ccnq, Toe1, Rag1, Cep290, Gal3st3, Lrrc31, CCL23, Tef, Bdkrb1, Akt2, Dcaf12l2, Hvcn1,
CEACAM21, ZNF34, Amigo2, Map1lc3a, Lingo4, KIR2DL4, Eef1akmt2, Ccdc180, Cort, Ndufv3, KRT6C, Nol9, Gclm, Cnot3, Pla2g1b, Ranbp6, Tecpr1, Gria1, Aen, Stk4, Ripk4, Wfdc2, Pnma5, Tmod3, Pml,
RNF113A, Cdh17, Sertad1, Sepsecs, Kat5, Ext1, Cd4, Gen1, Cdc5l, Spag7, Bpifb4, Ankrd34c, Cacna2d4, Prkx, Isca2, Ddx49, Hook2, OR5H15, Ipo11, C1s1, Arap2, Sec62, OR10AG1, Pdhx, Birc5,
Prorp, Pcdhb4, Cd302, Thsd7a, Trpm3, Hspa9, PNMA6F, Gria2, Xrn2, Aplp2, Syt4, Wscd2, Cpa2, Tspear, Gpc5, Ttc16, Pla2g4e, Gtf2e2, Cip2a, Cd79a, Jchain, Ncf2, Sycp2, Tmem205, Gjc3,
Runx3, Thtpa, Tead2, Or13c3, Ltbr, GNG5B, Saal1, Or51b4, Cldn25, Mkx, Polr1d, Pou6f2, Atat1, Lsm5, Cul4b, Utp3, Zmynd8, Rbm44, Lce1m, C8a, Baat, CLEC4C, Sec23ip, Trp53rkb, Cbl,
Akap17a, Tmem212, Gadd45gip1, Mcm4, Stc1, Gpr156, Map3k2, Liat1, Slc2a4, Tcl1, Cxcl10, Wfdc9, Tmtc4, ZNF561, Slc38a1, Abcc2, Tlr5, Exo1, Or10a2, Fig4, Tdrkh, Ccn3, CYP3A5, Scg5, Cryba4,
Ubn2, Mpg, Caly, Tent2, Il22, Oser1, Mrpl51, Slx9, Sod2, Ccdc18, Lmnb2, Mreg, Rbms3, Rpl37a, Sft2d1, Tdrd1, Cep152, Nhsl2, Cox19, Ccdc148, Cdc25a, Ca5a, Xpr1, Tex101, Tspyl4,
Kctd11, Orai3, Kif20b, Shoc1, Dmap1, Rnf26, Tdrd5, St7l, Tnfsf15, Npr2, Fbxo15, Clec2d, Evi2a, Nsf, Mapk1ip1l, Zkscan4, Dph5, Klk8, Slf2, Rnf128, Mybpc1, Or2a14, Nr5a2, Polr1e, Cdcp1,
Mrps35, Ppp4r1, Agxt, Bhlhe41, Dscc1, Mydgf, ZNF582, Abcd3, Vps52, Dnase2a, Slc14a2, Il36rn, Ift20, Btbd18, Dpp6, OR7A17, Stoml3, Ca3, DYNLT2, Dpy30, Tufm, Slc16a3, Rsph4a, Xrcc3, Rfesd,
Anxa7, Itpkb, ZNF713, Zfp30, Crygn, Slc10a1, Nup35, Emc4, Uqcc1, Syndig1l, Cacng7, Slco1c1, DEFB132, Npc2, Mageb5, Bbs1, Csgalnact1, Lca5, Asap3, Tial1, Fam174a, Aurkaip1, Mogat1, Isca1, Tmem169,
Desi2, Ptp4a1, Lama1, Pgpep1, Casr, Foxl1, Or5m11, Lrrc74a, Psmd10, Map3k20, Dnmt1, Slitrk4, Lsm6, Prss54, Med15, Taf1a, Prima1, Igsf6, Tacr3, Prnp, Taf1b, Them5, Wbp2, Abca8b, Hdac8,
Pabpn1, Hoga1, Slc9a7, Gmfb, Polr3a, Gipr, Scel, Ccl3, Klk1, OR5K4, Pagr1a, Rbbp9, Coa6, Hal, Tfeb, DEFB124, Champ1, Arhgef38, Fam177a, Selenoi, DEFB119, Ttc1, Hdhd3, Hsf1, Arid4b,
Fuca1, Ddb2, Kctd19, Nfilz, Sh3bgrl2, Efcab14, Supt3, Tshr, Zfp296, TAS2R7, Rgs9bp, Traf3ip2, Mgst3, Sqle, Ugt1a7c, Dpep2, Mtnr1b, Ces1g, Plppr2, Dido1, Aqp6, SPINK9, Dpf3, Csnk2a2, Kdm6a,
Mbtps2, Rlbp1, Dlst, Il20rb, Rora, Cacna2d1, Dnajb5, Cep89, Mzt1, Hemgn, Tet3, Omd, Ppt1, Ssb, Cyp1b1, Ano7, Calb1, Tac1, Ptpn9, Higd2a, Scnn1a, Pias2, PPP1R2B, Tpsb2, Hhla1,
Gap43, Mmp13, Or52b2, Jak3, Dynlrb2, Wdr45, Inhca, Tspan1, Peli2, Prss2, Artn, Nid2, Angpt4, Pcdhb16, Vps37b, FAM90A19, SERPINA3, Itgb3bp, Rbsn, Zkscan17, Tsbp1, Klrb1, OR8K5, Clrn1, Fzd1,
Trim23, Ostc, Trim43b, Cib4, Sftpd, Dpep3, Exosc10, Dcx, Tex48, Slitrk6, Rnf43, Bcl7a, SCGB1D1, Trmt61a, Enam, Stk11ip, Ikzf2, Tbl2, Sarnp, Elmod3, Cacnb2, Cd200r1, Dclre1b, Eipr1, B3gat3,
Zhx3, Med29, Vmo1, Fsip1, Mea1, Plod2, Cyp39a1, Ccdc9, Kcnip1, Vwa5a, Il18, Zfp536, Snu13, Mllt10, Pcdha4, Tradd, Ltbp3, Cyp17a1, Itgbl1, Cabs1, Pdcl2, Frmd5, Nod2, Paf1, Lmnb1,
Pals2, CES2, Prl, Gskip, Rrp1b, Utp25, Dock10, Bmx, Hnrnpc, Ncor1, TAAR8, Gng2, Rnf8, Irgm1, Tac2, Vsir, Fuca2, Ifitm5, Pdpk1, Zbp1, Pex3, Lct, CALML5, Cystm1, LY6S,
Ostn, Hpx, Ankra2, Zc2hc1c, Dlx4, Cuedc1, Cldnd1, Slc31a2, Hspb1, Plrg1, Zfp637, VN1R4, NT5C1B-RDH14, Or2l13, Cabyr, OR8G5, Slc7a8, Zbtb32, Ap1ar, Nkapl, Parp3, Hopx, Zxdc, Mybpc3, Etfbkmt,
Il10ra, Ccl27a, Tmem179, Dhrs7b, Ms4a1, Rpf2, Chrnb1, Diras2, Tbpl2, Ppp1r37, Ccdc39, Riox1, Sema4g, KRTAP4-3, Ttc39b, Cd22, Aldh1a1, Or10q1, ST20-MTHFS, Or6c1, Il11ra1, Ccdc50, Ccnt2, Gpnmb, Syt15,
Arhgef6, Ctdspl2, Pkd1l1, Mphosph6, Aadacl4, Adat2, Cldn19, Emc3, Tmtc3, Uhmk1, Rcc1, Ect2l, Gprasp1, Snd1, Pnkd, Czib, Dspp, Plekhg3, Ambra1, Ppp1r36, Trim5, Tub, Csf1, Tnfsf10, Slc25a27,
Nat8, Tyw2, Cldn20, Rundc3a, Elp3, Fkbpl, Slc35g2, Pllp, Rabggta, Or52n4, Mtfr1, Pdcd10, Strn4, Fam53c, Pter, Cnn2, Or4f17, Ube2g1, Ccdc192, Capn12, Rad23a, Prr36, Sgpp2, Krt12, Lgi4,
Drd1, Nipa1, TCL1B, Faxdc2, OR4X2, Dera, Dusp14, LY75-CD302, Coq6, Mcm10, Insc, Sdr16c5, Bicdl2, Xrn1, Rmnd5b, Dffa, Ttll10, Zfp24, Fam240b, TRIM22, Or5d3, Lmtk3, Edc4, Arl13b, Xpnpep1,
Rdh5, Acbd6, Fanci, Cog2, Trnau1ap, Glul, Fbxo34, Ebi3, Cep128, BUB1B-PAK6, Rorc, OR14A2, Mutyh, VN1R5, Trpa1, Pi4ka, Neurl3, Stil, Plekhd1, Cyb561, CTAG1B, OR2T5, P2rx7, Sting1, Trmu,
Krtap7-1, Tfec, C1qtnf3, Ipcef1, Slc28a2, Lipc, Abcc10, Rtp3, Cep164, Abo, KRTAP13-3, Sptbn2, Tert, Hpse2, SFTPA2, ZNF274, Tirap, Or4l1, Or2c1, Plod3, Cyp27b1, Hexim2, Rd3l, Odf2l, Dcun1d1,
GRAPL, Triqk, Musk, Cd300lb, Uxt, Cmtm6, PGAM4, Msantd4, H1f1, Asb4, Gpha2, Csrp1, Lhfpl1, Ank, Pip4p2, Dync2li1, Zranb1, B3galt9, Gcnt3, Ccdc154, Mpp3, ZNF446, Lrrc47, Habp4, Lage3,
Srfbp1, Nae1, Derl2, Grn, Inhba, Adam8, Rps11, Cela3a, Lrrc52, Dffb, Spam1, Klk5, Zan, Or8b3, Cspg4, Gas2l3, Gask1b, Sfmbt1, Get1, Kif26a, Bche, Rnf151, Plekha2, Nfasc, OR4C6,
Mroh7, Eif3j1, Gys2, Pgm1, Efhc2, Hipk1, Nmur1, Or51f1, Ggps1, Slc8b1, Fxyd4, Pkn3, Mfsd6l, Mmp28, Nprl2, Gpr45, Mkrn3, Nme8, Dux, TRIM6-TRIM34, Npy1r, Nrep, Serpinb9, Anxa13, Mrpl41,
Ap2s1, Pdcd2l, Cngb1, Mdn1, Commd1, Fyn, Vdr, Sipa1l2, Camsap2, Lgalsl, Ube2e3, Tmed1, Cish, Erg, Phf5a, Aimp1, Nrxn1, Cxcl3, Lrrd1, DEFB105B, Nit1, Mis12, Kcnrg, Ikbke, Zfp382,
Bpifa1, Tor3a, Rc3h2, Sike1, Sult1b1, Fam13a, Dnaaf6, Jrkl, Stk35, Commd8, Spata2, Tfpi, Rapgef5, Mstn, Kctd7, Dus3l, Fgf14, BOD1L2, Parp9, Insl3, Pla1a, Cd59a, Rgma, Potefam1, Smn1,
Fgf13, Rpl12, Dnajc5, Ppp1r13l, Aadacl2, Sipa1l1, Plcg2, SLC9C2, SERHL2, Ero1a, Figla, Ms4a7, Cadm1, Phf24, Alpk2, OR2A1, Fam53a, Farp1, Or52e2, Emb, Angpt2, Dhrs7, Procr, Stmn2, Alkbh2,
Ptrh2, Folh1, Ercc3, Spef1, Ddx52, Cby3, Zfp575, Rps9, Abcb1b, Capn10, St6galnac4, Spink13, Msantd5, Pgk1, Stat3, Aoc1, Mterf1a, Hrnr, Spg21, Dmrtc2, ZNF892, Sh2d2a, Rbm26, Fbxw9, Adgrl4,
Kcnip4, Cfap52, Chtop, Pigo, Ubap2, Cstpp1, Ermn, Cks2, Ano10, Ddx18, Abitram, Ankrd46, Gpx6, Trim50, Or5an1, Kctd17, Xcl1, Coro1a, Vwf, Bco2, Fndc7, Or5b21, Emcn, Slitrk1, Scp2d1,
Rabep2, Amdhd2, Dsn1, Gprc5b, Pbx1, Mtg2, Pin4, Rexo5, Prr5l, Crtac1, Flg2, Prdx5, Rcc2, Cinp, Svip, Uri1, Cldn10, Fam76a, Xylt1, Ccdc134, Cep104, Iqcg, Aifm2, Cstl1, Bud31,
Gnai1, Plpp6, Fbxo43, Aadacl3, Psmg1, Itga6, Setd2, Or6k2, Arvcf, Cwc22, Ldlr, Pclaf, Reps2, Tceal6, Ddx47, Tnfrsf13b, Bcl2l12, Mplkip, Gca, Sctr, Ric3, Nr2e1, Kxd1, Ift56, Mtch1,
Kifc1, TCP10L, Tmem231, Cdc14a, Ctrl, Rdh8, Ell3, Hspa5, Ifi211, Rfc3, Senp2, ISY1-RAB43, Acsm3, Otop1, Nfia, Nprl3, Tcf7l2, Cited2, Tpgs1, Pibf1, A3galt2, Actrt2, Kcnh8, Acy3, Snrpb2,
Gstp1, Vcam1, Tal2, Dhrs7c, Arl5c, Asb18, Cstf3, Kcnk2, Gpn1, Bcl9, Zscan12, Zfp14, Fhod1, Tmem128, Unc45b, Tmco5a, Stx3, Mrgbp, Polr1g, Uxs1, Sytl1, Kbtbd6, RBMY1D, Ifi44l, OR4A16,
Krt19, Nfat5, Sec23b, CPHXL, Hsd17b7, Hmgb2, Rrp36, G6pc3, Npl, Efhc1, Myo3a, Slc19a2, Msn, Usp25, Samsn1, Sars1, Cnpy2, Zwilch, Vash1, Dusp12, Creb3l3, Smdt1, Ccdc34, Stam, SSX4B,
Rbm8a, Cenpw, Slitrk3, Zw10, Cox5b, Cldn6, Trmt5, Usp45, Nherf1, Cdo1, Sardh, Oas1b, Ypel4, Drc12, Fxyd2, Mrpl13, Gja8, Mbd4, Ccdc107, Pxmp2, Mmp27, Faap24, Zcchc17, Hoxb7, Hsd17b13,
Des, Psme2, Rragb, Tlr6, Tram1l1, Rps6ka5, Sgf29, Pwp2, Slc9a5, Tmem40, Rtp2, Tnip2, Serpina6, Mapre2, Or14j1, Dhtkd1, Brd1, OR5T2, Higd1c, Krt76, Tm4sf1, Itgam, Ppy, Tmem71, Ibtk,
Shmt1, LILRB5, SLCO1A2, Ubl4a, Or10c1, Ncoa3, Col20a1, Slc7a1, Tmem273, Nsmaf, Bub1, Thap1, KRTAP10-11, Zbtb24, Cldn4, Sst, Gli1, Or8k3, Ift22, OR4C46, Chrna6, Mttp, Nkg7, St3gal6, Cd300lg,
Mtarc1, Pcdhb3, Ptcra, Csmd3, Snrnp40, Lrrc38, Gtf2h1, Dppa2, Zbtb45, Cep57l1, OR5M1, Rpp30, Pnisr, Pcdhga9, Pon1, Tmc7, Sytl5, Dhx29, Hmbs, RNASET2, Angel1, Eif5, Spcs3, Hmgn5, Acbd3,
TAS2R10, Slc6a4, Phf11, Scrn2, Unc93b1, Dgat2l6, Lrig3, Ifnk, Cd300c, Ctdsp2, Mtbp, Tmem260, Msra, Zscan26, GYPE, Pm20d1, Trpc5, H1f2, Ears2, Zfp639, Mtrex, Abca9, Ndufaf6, Tcp1, Myocd,
Wfdc11, Efcab7, Alkbh4, Wdr64, ZNF45, Elp2, Cd276, Ahi1, Sntb2, Parl, Myct1, Rinl, SPATA31F1, Ift70b, Or2d2, Or6b3, Hscb, Ergic1, Sv2a, Erfl, Abhd16a, Naa16, Asb8, Ttk, Prok1,
Prkab2, Vars2, Brat1, Mtrr, Rps14, Crnn, Lmntd1, Gnat1, Plekhg4, Anks1, Armcx4, Pakap, DEFB121, Triml1, Serpina9, Slc36a2, Alg12, Slc44a5, Spink2, Ubfd1, Sri, Siral2, Habp2, Dctd, CYP2C18,
Fsip2, Cd200, Dcp1b, Lrrc25, Cd80, S100a14, Ambn, Slc35a1, Cavin2, Ostf1, Srxn1, Fer1l5, Mpv17l2, Bub3, Ccdc141, Rnls, Ift74, Nop16, Zup1, Map4k5, Bcl2l14, Gbp4, Kif23, Dgkb, Tmprss13,
Gnpda1, AU040320, Cox7a2l, CYP2A7, Prss36, Mospd2, Nudt16, Fbln5, Vgf, Lratd1, Parpbp, Hoxb13, Cst11, Cdk5rap1, WFDC10A, Ptprr, Tmem86a, Zic1, Homer1, Serpinb5, Sgsm1, Dok1, Gsdma, Or4d10, Snrpa1,
Ska2, Nudcd2, Srsf6, Slf1, Sh2d3c, Bud13, Jtb, Cntn5, Ppil4, Frmd7, Tex47, Serpina1f, Has3, Ptgr2, Zdhhc11, FAM72D, Tmem67, OR2AJ1, REG1A, Prkar1a, Stac3, Gde1, Rnase12, Psd4, Ppp1r27,
Tnr, Cnot6, Ctbs, Gak, Gbgt1, Sertad3, Dmbt1, Vps4a, PWWP4, Smad6, Kazn, Tyr, Hps5, Taar5, Eif1ax, Cyb561d2, Ppargc1a, Clasp1, Prr30, Spink8, SERPINA1, Mkrn2os, Cacng3, Hells, Or1n2,
Capza3, Ntsr1, Atp10b, Rbm43, Tfap2d, Zfp2, Apol7a, St8sia3, Qrfpr, Trim44, Antkmt, Kremen1, OR5L1, Plac8l1, Polr2k, Fgf7, Prodh2, Rnps1, Arl14ep, Sf3a3, Fat2, Cdpf1, Cited1, Brcc3, Hhat,
Fgf22, Cgnl1, Ipo7, Smim15, Serpini1, Il18bp, Or9k2, OR14C36, Or2y1, Ehf, Sulf1, Zfp277, Gnpnat1, Sall4, Fgd3, Pitpna, Eloc, Ccdc15, ZNF780A, Sde2, Pcdhac2, Grxcr2, Mrpl45, Vta1, Ints6l,
Ptgfr, Ucma, Pias4, Arl8a, Lrrc8d, Dpy19l2, Hcfc1r1, Brk1, Bpnt1, Pxdn, Klrk1, CMTM2, Robo1, Rcsd1, Fen1, Ly6l, Fam222b, Klhl18, Rpn2, Mrps34, Fbln1, Tex44, Dnase1l2, Or10ad1, Id3,
Clvs1, Tmcc1, H2ax, Stk11, Nps, Rpl38, N4bp2l1, Ube2t, Degs1, Cib3, Ddx56, Gins4, Snai1, Tgm6, Il15, Smco2, Ss18l2, Map3k21, Exoc6, Trim40, Blvrb, Or9i1, Cxcr2, Jagn1, Tomm20l,
Alpk1, Edrf1, Prss55, Tenm3, Kcnmb3, Kdm8, Fbxw20, ZNF724, Spata31h1, Prox2, Prmt5, Cdc20, Tecpr2, Cacng5, Rpgrip1, C1qtnf1, Chit1, Pam16, Pmepa1, Or56a4, Gpr21, Rwdd4a, Magea10, Ceacam16, Mrpl32,
Chi3l1, Ilkap, Ecd, Rab17, Scn3a, Hnf4g, Tmem179b, Defa6, FAM9B, Hoxa10, Wrn, Jph4, Cytip, Sirt1, Cd38, Utp15, Sat2, Mogat2, OR7G2, Grm2, Pes1, Dnajb13, Chchd4, Paip2b, Oosp2,
Chchd10, Sumf1, Atg4a, S100a11, Lap3, Hdac6, Svs3a, Zp2, Cacna1a, Ccdc201, Kansl1, Mctp2, Glis1, Enpep, Masp1, Cxxc1, ZNF395, Rpap1, Srsf10, ALPP, Dph6, Psma2, Tubb2b, Lcmt1, Hipk4,
Paqr6, FAM236B, Dgkq, Card14, Rtf1, Guca2a, Nhsl3, Prpf40b, Dmrt2, Or6c70, Msantd2, Spata17, Abcf1, Pdap1, TAS2R3, CDY2A, Inava, Tfap2b, Mageb6-ps, Sesn1, Ugt3a2, Cenpf, Sirpb1a, Hnf1a, Bcl2a1a,
Or10a3, RIMBP3C, Mpeg1, Slc35b3, Bglap, Cpsf3, Ucp1, Pcdhgb2, Exoc3, Gdnf, Rps15, Pgap1, Or52r1, Gnmt, Irf2bp1, Adam10, Abcb4, Msx1, Or56a3, Dyrk4, Dock4, Hus1b, Pfkl, Vsig1, Lrwd1,
Nup37, Hspb7, Ptprk, Mpz, Ripk2, Kmt5c, Pfdn2, Map2k6, Myo7b, Ang, KIAA2012, Cpsf1, Med12l, Cd53, TAS2R13, Tmem204, Irf3, Soat2, Capza1, Itm2c, Fam246a, Glmn, Lgals3, Gzmb, SLFN11,
Smim8, Scg2, Sectm1b, Hcst, Clint1, Colec10, Cmc1, CYP2J2, Bcar3, Ankrd54, Trpm1, Nxf2, Il3, Txnl1, Bbc3, Cd209a, Rmc1, Cfap97d1, Sparc, Fshb, Vps41, Aanat, Trim26, Pnliprp1, Oxsm,
Chchd2l2, Fmnl3, Mier3, Krtap26-1, Zfp69, OR8H3, Praf2, Aox1, Or5k3, H2bc13, Nipal4, Ackr4, Padi3, Kcnk10, Psmb2, Psme3, Washc4, Anapc5, Kdsr, CCL21, Or4c15, Rai2, Grid1, Pkp4, OR52E6,
Usp32, Tnp2, Kif13b, Gbp6, Hps6, Slc35e3, Tmem82, Rapgef2, Arpc1b, Dis3, Zbtb12, Slc11a1, Ints10, Gtpbp3, SGO2, Mrpl24, Arpp21, Ifi35, A1bg, Or5d18, Rab38, Dnah8, Slc25a38, Epc1, Snap25,
Tmem45b, Gpr52, Gpr39, Tmpo, Ldaf1, Dhx34, DEFB4B, Synpo, Nt5c, Gtpbp10, Nlrp9b, Arhgap29, Ciroz, Arhgef2, Serp2, SLC60A2, Or10g9, Cdk17, Spns1, Cldn14, Phgdh, Spink1, S100a10, OR10H2, Foxj3,
Pcdhb2, Commd6, Slc35d2, Antxrl, Lgsn, Btbd10, Arhgap17, Pdss1, Tm6sf2, Chga, Papolb, Kcnf1, Trpc5os, Evi5, Cplx4, Sp8, Cdc37l1, Plscr1, ZNF334, Palb2, Cabp4, Atad3a, Tcf20, Slc40a1, Prpf18,
Aicda, Ak3, Cela2a, Cnpy3, Patl1, Nexn, Mbnl2, Spop, Qars1, Ffar2, Acer1, Rnf114, Pcdhb1, Tspan2, Ccdc195, Susd5, Majin, Shld3, Lyn, Wfikkn1, Or8d1, Nrip2, Agbl3, P3r3urf, Or5d14,
Zfp775, Vsnl1, Olfml1, Acot1, Msto1, OR7G1, Or4e1, Tmed5, Pcnx4, Ptk7, Thoc5, SLFN12L, Trim61, Bco1, Rhoj, Brip1, Casp8, Cacng6, Trappc13, Bhmt, Smim17, Or51b6, Prss56, Iqcb1, Gpr173,
Brms1l, Maip1, Cyld, Exoc1, Atp6v0e2, Klkb1, LOC107987479, Acvr1c, Cdk12, Pgghg, Cd209b, TNFRSF10D, Igsf8, Rnf150, Mfap2, Snurf, Kat6b, Gpr37l1, Stip1, Ackr3, Nfil3, Cdk19, Cntln, Ly9, Clec2l,
Ercc1, Xiap, Idi2, Pdia3, Cbx1, Fam170b, Kdelr2, Grk6, Pikfyve, Larp1, Lsmem1, Tmem120b, Riiad1, KRTAP4-5, Zfp628, Pde1a, Ldhd, Tas2r139, Mag, Txlnb, Slc1a5, Serpinb11, Rps8, Atrip, Pla2g4f,
Cfap263, Cul1, Elof1, Dennd4c, Ppib, Ccnb1ip1, Selenoo, Dsc3, Lysmd3, Or2w1, Tbrg4, Plin1, Hbq1a, Furin, Ramac, Armcx5, Bnip3, Oxa1l, Itih2, Pld3, Stk39, Tmem275, Med19, Syt14, Krtap3-1,
Racgap1, Cfhr1, Ccdc174, Mrpl18, Sult1e1, Spmip1, Prr11, Gpr161, Adamts10, Myoz3, Sgk3, H2al3, Krtap5-2, Or52a5, Mterf2, SLC22A9, Slc25a32, Crocc, Blcap, Fam149b, Igsf23, Ndufaf3, SERPINB3, Klrc1, Lamtor5,
Slc5a7, Lrsam1, Twnk, Myh11, Spmip9, Ccl8, Kcnh5, Maged1, Dntt, Eomes, Syngap1, Snx32, Commd7, Trpc7, Maged2, Uts2b, Tmem9, Ndufb11, Cycs, Runx1, Phactr1, Hc, Nubp2, Tarbp2, Cripto,
Hikeshi, Acads, Crisp3, Nrsn1, KHDC1L, Cdkl5, Samd4, Pnma8b, B4gat1, Ucn3, Tbc1d32, Myof, Arhgap25, Antxr2, Dynlrb1, Pxmp4, Adamts19, Snip1, Rbm19, Slc38a6, Slc25a2, Faim, Gpatch8, Cfp, Serinc1,
Emx1, Igfals, Ttll6, Rab33b, Eif3l, Mpzl1, Trappc11, Slc35a2, Timm22, Dcaf17, Kiss1, Mageh1, Ifnar2, Rad51ap1, Abi1, Rasl11a, Spats2, Rasgrp4, Ciao2a, Pomp, Anks3, Gabre, Acaa1a, Scg3, Tbck,
Pzp2, OR7D4, Zbtb34, Fscn3, Rps27a, Tjap1, Maea, Mrgprx1, Eml6, Or5b12, Lrig2, TP63, Ppp1r17, Gabrr1, Unk, Saxo1, Cdc7, Naaa, Hepacam, Cd99l2, OR4C16, Snapc2, Rimbp2, Fancd2, Tph2,
Or8a1, Golt1a, Atp5mc2, Lad1, Spata6, Tmem176b, Slc6a20b, Zfhx2, Rfpl4b, Dram2, Plscr5, Phkg1, Psmb8, Aoc3, Echdc2, Slc37a1, Ubxn2b, Anxa1, Hhipl1, Or51g2, Gimap4, Wdr55, Trh, Ddx39a, Slc16a14,
Rp9, Adam7, Whamm, Prpsap2, Kctd5, HLA-DRA, Slc9b1, Prxl2b, Dlc1, Vegfd, Serpinb6a, Sash3, Pus10, Epx, Iqgap2, Gabrg1, Abcb8, Calca, Aph1b, Mipep, Sptbn4, Pigl, Cd300lf, Clhc1, Taf2,
H1f6, Cept1, Selenos, OR2L8, Polr1b, Ehd1, Taf9, Fam89a, A2m, Ifna7, Parp2, Tyrp1, Otogl, Scaf1, Pcdha12, Gorab, Fibcd1, Or4d5, Hebp2, Tnfaip1, Tnfrsf11b, ZNF845, Pecr, Dkk3, Cngb3,
Noto, Trpv1, Endov, Tmem270, Cotl1, Tango2, Dtx2, Ankrd37, Cmc4, Itgal, C1qc, LGALS14, OR2AK2, Vac14, ZNF23, Psma7, Rfx1, Kifap3, Ddx19a, Fndc5, Nrp1, Ttc5, Pigu, Erc2, Scn2a,
Slc39a10, Ubb, Mitf, Acta1, Aptx, ISOC2, Lsm4, Cfap144, Catsper2, Ing3, Gpr152, Slamf9, Tmem145, Cox4i2, Lactbl1, Ecel1, Thbs2, Cdh10, Arhgap15, Eya1, Tpra1, Dnajc5b, Frmd8, Rnf168, Lrrc73,
Mrnip, Gripap1, Cpa6, Ttbk1, Abi3bp, Nipsnap3a, Prpf31, Or3a1, Snx1, Plp2, Napb, Dnaaf8, Trim60, Krt26, Pwp1, Mettl1, Gtf2ird1, Mylk3, Il17c, Fam131c, Tbc1d21, Or4k15, Zbed4, Rab39b, Tlr2,
Chrm2, Hid1, Sdhb, Ywhab, Plekhj1, Havcr1, Hccs, Dcdc2b, Pcdhb5, Or52n5, Efnb1, Suco, Tacr1, Tshb, Rlig1, Or52k2, Sprn, Hsd3b1, Or4b1, Or2ag2, Ngly1, Mgst1, Zswim9, Commd5, Plpbp,
Tab2, Naga, Gadd45g, Psmc4, Actr1a, Dnaaf3, Arl14, Tac4, ZNF429, Gsdmc, Fhip1b, Gpam, Trex2, Lypd4, Dusp21, Ttll1, Slc25a46, Atp6ap2, Gcnt7, Gtpbp2, Ankmy1, Bspry, Reps1, Slc22a13, Clec1b,
Iho1, Nmt2, Arfgef3, Cnrip1, Raet1e, Leprotl1, CLDN34, Cdk10, Kifc3, Pcdhgb1, Alx4, Rpap2, C1qtnf5, Nubpl, Nek2, Ptpn18, Rwdd1, Aldh8a1, Slc6a18, Pbld1, Wdsub1, Cpa4, Vwc2l, Saxo5, Atp6v0d2,
Cct3, Tspan11, OR1A2, Zfp711, Mx1, Or5c1, Pgm3, Pnpla1, Fbxl12, Twist2, Nupr1, Dctn5, Nfatc4, Adam28, Rnf19a, Rgsl1, Snx31, Mtap, C4a, Prss48, Tmem101, Ugt2a3, Hypk, Vipr2, Ifnlr1,
Prkdc, Scn1a, Il20, Fastkd3, Nadk2, Abcg1, Smim12, CYP4F2, Ndufab1, Il17f, Kiss1r, Fgfr4, Sdhc, Fer1l6, Slc16a12, Sycp3, Sec14l2, Ppp6r3, Cdc25b, Efna3, Il9r, Trp53inp2, Adad2, Fgg, Sh3d19,
Ednra, Or52d1, B4galt7, Nags, Il2ra, Gabra1, Rdh16, Ddx11, Pars2, Cope, Csta1, Spag17, Rgs20, Ms4a15, CYP4F12, Omg, Batf, Ednrb, L3mbtl4, Dstn, Heca, Wdr25, Stab2, Elk4, Maob,
UTP14C, Dmbx1, Eri2, Rxfp2, DEFB116, Drg2, Or52n2, Tex12, Dzip3, Tc2n, Mlkl, Echdc1, Gbp5, Tspan31, Cpne2, Hlf, Gtf3a, Rwdd2a, Mcl1, SPIN2B, Clrn3, Zfp260, Aplnr, Terf1, Fam111a,
Depp1, Gpcpd1, Spink7, Noxa1, Elovl5, Glo1, Fpr2, Repin1, Pttg1, Trdn, Zfp598, Tas1r1, Ccl28, Vsig2, Zfp42, Fam171a1, Kcnv2, PRR23B, Rbm10, Fbxl8, Prickle3, Slc22a7, Adcy8, Pfas, Mamstr,
Ptges, Spint4, Slc35e4, Glrx, Nsmce1, Or10s1, Sult2a1, Ube2c, Or5b3, ZNF233, Pak1ip1, Syt12, Slc17a2, Tmem69, Pcdh10, Pcbp3, Chek2, Kmt5a, Zfp428, Cox7a2, Uba7, Scn10a, Phtf1, Ifit3, H4C15,
Ythdc1, Eef1a2, Rps23, Slc1a1, Lztr1, Pnrc1, Hnrnpul1, Prrc2c, Kif2c, Cimip2a, Nle1, ZNF593OS, Oma1, Eif4e1b, Sptssa, Ndufaf4, Phldb2, Gstm1, Tram2, Prr35, Arl11, H3c13, Htr2b, Ppa2, Tmem175,
Myef2, Calcoco2, Afg2b, Tmem225, Slc44a3, Bfar, Ephx2, Lrrc36, Rec114, Mettl24, Tmem232, Fam187a, Gxylt1, KRTAP5-11, Ckap5, Ear3, Gng4, HBA2, Or9g4, Ddx20, Lrp1b, ADH1B, OR5AC2, Zc3hc1, Hyal3,
Pdia4, Ahsg, Rab35, Mab21l3, Ginm1, Odf1, Spata13, Prdm5, Arl6ip1, Percc1, Il1rapl2, Rab3gap1, Rab18, Drp2, Tlr1, Il23r, Rnf112, Ermard, Atic, Soat1, Ift122, Smim40, Impg1, Cenpe, Lrrc69,
C1ra, Wdr4, Krtap4-1, Eri3, Ctsa, Aqp3, Ddr2, Mageb2, PRAMEF7, Ddit4l, Tor1b, Pusl1, Txn2, OR2A2, Lyrm7, Magohb, Or2h1, Iftap, Sarm1, Zmat4, Ncdn, Rnf103, Or5ap2, Tnpo1, Dhdds,
Nlrp1a, Acbd7, EOLA2, Slc10a6, Nlrp4e, Coasy, Pcdhga5, Cbr1, TAS2R41, Foxd3, Fbxl7, Cxcl9, Mindy4, DGCR6L, Slc2a7, Riok3, Zfp692, Tnn, Klhdc9, Pmel, Rtl8c, Cenpm, Fbxo27, Trabd, Arrdc3,
Or51q1, Dusp28, Asdurf, Fam186a, Nsd3, Borcs6, Tmem63c, Glipr1l1, Pag1, Tmem74, Prim1, Smim45, Adm2, Purg, Acadm, Srrt, Fdps, Mgam, Capn6, Ctso, S100a9, Rpl29, Eid2, Or56b1, Pex39,
Enpp5, Spaca7, Fkbp8, Hmmr, Or1n1, Nalcn, Slc25a53, Aco2, Lzts1, Tmem192, Trmt2b, Sppl2c, Tox, Troap, Rep15, SERPINB1, Slco4c1, Mzf1, Pcdhb13, H2ac4, Dapk1, Dync2i2, Nanos2, Ska1, Pxk,
Capsl, Ampd3, Naif1, Ndfip1, Fsd1, Lypd5, Nmu, Hspa13, Mrpl57, Vdac2, Arpc2, Khdrbs2, Smim7, Rnaseh1, Cryab, Myo5b, Rprd2, Cntn3, Tsacc, Smad4, Krt15, Fam181a, Dnaja4, Dot1l, Ccdc159,
Pheta2, Cfi, Cib1, Abhd14b, Ufl1, Klk6, OR5W2, Fam13c, Tomm7, Sdk1, Il31ra, Ndufa2, Bbs4, Dhps, Gzf1, Acsl6, Ethe1, TAS2R14, Arhgdia, Ssbp1, Or51a7, Rlim, Cdh19, Ccdc170, Spem3

Gene list: GFI1B
